negative regulation of insulin secretion
Canis lupus familiaris, Gene Ontology annotations

Any process that stops, prevents, or reduces the frequency, rate or extent of the regulated release of insulin.

Identifier: GO:0046676
Synonyms: down regulation of insulin secretion; down-regulation of insulin secretion; downregulation of insulin secretion
Parent terms: is a negative regulation of protein secretion; is a regulation of insulin secretion; is a negative regulation of peptide hormone secretion
Regulates: negatively regulates insulin secretion
Child terms with annotated genes: negative regulation of insulin secretion involved in cellular response to glucose stimulus (3)
Aspect: biological process
Evidence codes: IEA electronic annotation; ISS sequence or structural similarity

Genes annotated directly (1):
- GHRL (ghrelin and obestatin prepropeptide): involved in, ISS

Genes annotated directly: involved in, IEA (8):
- ADRA2A (adrenoceptor alpha 2A)
- CHGA (chromogranin A)
- FAM3D (FAM3 metabolism regulating signaling molecule D)
- IRS1 (insulin receptor substrate 1)
- KCNB1 (potassium voltage-gated channel subfamily B member 1)
- KCNJ11 (potassium inwardly rectifying channel subfamily J member 11)
- SIRT4 (sirtuin 4)
- SRRM3 (serine/arginine repetitive matrix 3)

Further genes annotated to more specific terms (2):
- PIM3 (Pim-3 proto-oncogene, serine/threonine kinase)
- KLF7 (KLF transcription factor 7)
